Organism: Mus musculus
Source: MSigDB 2026.2.Mm, Mammalian Phenotype Ontology

Members (6):
- Tnfsf11 (tumor necrosis factor (ligand) superfamily, member 11)
- Tnf (tumor necrosis factor)
- Ltbr (lymphotoxin B receptor)
- Ltb (lymphotoxin B)
- Ctnnb1 (catenin beta 1)
- Lta (lymphotoxin A)

Set: MP_ABSENT_PERIPHERAL_LYMPH_NODES
absence of the lymph nodes located outside the thoracic and abdominal cavities, such as the submandibular, prescapular, axillary, inguinal and popliteal lymph nodes
Exact source: MP:0008464
